Organism: Xenopus laevis
Source: Alliance of Genome Resources disease annotations
Evidence codes: IEA electronic annotation

Associated genes (4):
- f9.S (coagulation factor 9 S homeolog): implicated via orthology, IEA based on F9 (Hsa)
- f2.S (coagulation factor II, thrombin S homeolog): implicated via orthology, IEA based on F2 (Hsa)
- f2.L (coagulation factor II, thrombin L homeolog): implicated via orthology, IEA based on F2 (Hsa)
- f9.L (coagulation factor 9 L homeolog): implicated via orthology, IEA based on F9 (Hsa)

Disease: hemophilia B
A hemophilia that has material basis in Factor IX deficiency, which makes coagulation much more prolonged. The disease is inherited as an X-linked recessive trait.
Identifier: DOID:12259
Synonyms: Christmas disease; congenital factor IX deficiency; congenital factor IX disorder; F9 deficiencies; F9 Deficiency; factor IX deficiencies
Parent terms: is a hemophilia; is a X-linked recessive disease; is a hemorrhagic disease; is a Inherited Blood Coagulation Disease; is a Coagulation Protein Disorders
